Set: ACSL4
Species: Homo sapiens
Database: Harmonizome dataset Pathway Commons Protein-Protein Interactions
Description: acyl-CoA synthetase long-chain family member 4. The protein encoded by this gene is an isozyme of the long-chain fatty-acid-coenzyme A ligase family. Although differing in substrate specificity, subcellular localization, and tissue distribution, all isozymes of this family convert free long-chain fatty acids into fatty acyl-CoA esters, and thereby play a key role in lipid biosynthesis and fatty acid degradation. This isozyme preferentially utilizes arachidonate as substrate. The absence of this enzyme may contribute to the mental retardation or Alport syndrome. Alternative splicing of this gene generates 2 transcript variants. [provided by RefSeq, Jul 2008] (NCBI Entrez Gene Database, 2182)
Link: http://www.ncbi.nlm.nih.gov/gene/2182
Set type: interacting protein
Association: protein-protein associations from low-throughput or high-throughput protein-protein interaction data
Measurement: association by data aggregation

Genes (474):
ACACA, ACSL1, ACSL3, ACSS2, ACTA2, ACTB, ACTG1, ACTN1, AFG3L2, AGPS, AGR2, AIFM1, AIMP1, AKAP8L, ALDH3A2, ALYREF, ANPEP, ANXA11, ANXA2, ANXA7, AP1B1, AP3S1, APMAP, APP, ARCN1,
ARF1, ARFGEF1, ARFGEF2, ARHGAP1, ARHGDIB, ARL8B, ARRB1, ASAH1, ATAD3A, ATAD3B, ATP1A1, ATP1B3, ATP2A2, ATP2B4, ATP5F1A, ATP5F1B, ATP5F1C, ATP5PB, ATP5PO, ATP6V1B2, ATP6V1H, ATR, AUP1, B3GNT1, BABAM2,
BAG6, BCAP31, BECN1, BPNT1, BRCC3, BZW1, BZW2, C11orf58, CAD, CALM1, CAND1, CANX, CAPG, CAPRIN1, CAPZA1, CAPZA2, CAPZB, CASP3, CBS, CCDC22, CCNC, CD9, CDC42EP1, CDK19, CERS1,
CES2, CFL1, CIP2A, CLCC1, CLPB, CLPTM1, CLPX, CLTA, CLTC, CLTCL1, COASY, COG1, COG4, COG6, COMT, COPA, COPB1, COPB2, COPG1, COPG2, COPS2, COPS3, COPS4, COPS5, COPS6,
COPS7A, COPS7B, COPS8, COPZ1, CSE1L, CSTF1, CUL2, CUL3, CUL4A, CYB5R3, CYFIP1, CYP51A1, DCTN2, DDB1, DDOST, DDX20, DFFA, DHCR7, DHRS7, DHRS7B, DNAAF5, DNAJA1, DNAJA2, DNAJB12, DNM2,
DPM1, DRG1, DSE, DSTN, DTYMK, DYNC1H1, DYNC1I2, DYNC1LI1, DYNC1LI2, ECPAS, EDARADD, EFHD2, EHD1, EIF3G, ELAVL1, ELMO1, EMD, ENO1, EPB41L2, EPHX1, ESYT1, ESYT2, EXOC4, EZR, FAF2,
FANCD2, FANCI, FAR1, FASN, FDFT1, FIG4, FLNA, FLNB, FLNC, FNTB, FUBP1, G6PD, GAPDH, GCN1, GDI1, GDPD1, GLMN, GLUD1, GNE, GNPAT, GOLGA2, GPA33, GPAT4, GPN1, GYG1,
GYS1, HACD3, HADHA, HAX1, HEATR1, HECTD1, HECW2, HLA-C, HM13, HMGB1, HSD17B12, HSPA1B, HSPA5, HSPA8, HSPA9, HSPD1, HUWE1, ILF3, IPO4, IPO5, IPO7, IPO8, IQGAP1, IQGAP2, IQGAP3,
ITCH, KIF5B, KLC2, KLC4, KLHDC2, KNTC1, KPNA2, KPNB1, LAP3, LASP1, LDHA, LETM1, LGALS4, LMAN2, LMBR1, LMNB1, LPCAT1, LRPPRC, LRRC59, LTN1, MAP7, MAPK3, MAPK8, MDN1, MED12,
MED13, MED13L, MED14, MED15, MED16, MED17, MED20, MED23, MED24, MED25, MED26, MED27, MED29, MED4, MED8, MED9, MICOS10, MINPP1, MOGS, MON2, MROH1, MSN, MTDH, MTX1, MVB12A,
MX1, MYH11, MYH14, MYH9, MYL12B, MYL6, MYL6B, MYO1B, MYO1C, MYO1E, MYO1F, MYO6, NADSYN1, NAP1L1, NCKAP1, NCLN, NDUFS2, NDUFS3, NEDD4, NIPSNAP1, NLRX1, NOMO1, NOP58, NPM1, NSDHL,
NTPCR, NUCLEOLIN, NUP160, NUP205, NUP210, NUP93, OLA1, OSBP, OSBPL8, OXSR1, PAICS, PASK, PCBP1, PCNA, PDCD6, PDIA3, PDXK, PFKFB2, PFKL, PFKM, PFKP, PGAM5, PGRMC1, PGRMC2, PHGDH,
PIK3C3, PIK3R4, PIKFYVE, PIP4K2C, PKM, PLA2G4A, PLCD3, PLEK2, PLIN3, PLS1, POLR2A, POLR2B, PPIA, PPIB, PPP2R1A, PPP2R2D, PPP6C, PPT1, PRDX1, PRKAR2A, PRKCA, PRKDC, PRKN, PRPS2, PSMC6,
PTER, PTGES2, PTOV1, PTPN1, PTPRA, PYCR2, PYGB, RAB10, RAB11A, RAB11B, RAB14, RAB2A, RAB4A, RAB5B, RAB5C, RAB6A, RAB7A, RAB8A, RAC1, RAC2, RACK1, RAD23B, RAI14, RAN, RCC2,
RDH11, RDH13, RFC3, RGPD4, RPL14, RPL3, RPN1, RSU1, RTN4, RUBCN, RUBCNL, RUVBL1, SACM1L, SCAMP3, SCCPDH, SCFD1, SCO2, SCP2, SEC22B, SEC23A, SEC61A1, SEPTIN2, SEPTIN7, SEPTIN9, SERBP1,
SERPINB1, SERPINB6, SET, SGTA, SLC25A3, SLC25A5, SLC3A2, SLC7A5, SMC1A, SMC3, SMG1, SNX2, SPAG5, SPART, SPTAN1, SPTBN1, SPTLC1, SPTLC2, SRP14, SRP68, SRP72, SRPRB, ST13P4, STARD10, STAT1,
STAT3, STING1, STRN3, STT3A, STT3B, SUCLA2, SUMO2, SUPT16H, TAGLN2, TALDO1, TBC1D15, TBCD, TFRC, TGFBRAP1, TIMM50, TKFC, TLN1, TM9SF4, TMED9, TMEM161A, TMPO, TMX1, TNPO1, TOMM70, TOP2B,
TOR1AIP1, TP53, TP53I3, TPM3, TPT1, TRAFD1, TRAP1, TRIM28, TRIP13, TTC39B, TTI1, TUBA1B, TUBA1C, TUBB4B, TUBGCP3, TUFM, UBA1, UBB, UBC, UBD, UBE2O, UBE3C, UBQLN1, UBXN1, UNC45A,
UVRAG, VAC14, VAT1, VCP, VIM, VPS18, VPS33A, VPS35, VSNL1, WDR11, WDR6, WRNIP1, WWP1, XPO1, XPO5, XPO7, XPOT, YME1L1, YWHAB, YWHAE, YWHAG, YWHAQ, YWHAZ, ZW10
